lactose biosynthetic pathway
Homo sapiens, Rat Genome Database Pathway Ontology annotations

Those reactions involved in the synthesis of lactose, the major sugar in milk.

Identifier: PW:0002072
Parent terms: is a lactose metabolic pathway
Evidence codes: EXP inferred from experiment

Genes annotated directly: EXP from SMPDB (9):
B4GALT1 CANT1 CMPK1 G6PC1 GALT LALBA NME2 SLC2A1 UGP2
